Gene set: MELJUSO
Species: Homo sapiens
Database: Harmonizome dataset CCLE Cell Line Gene Expression Profiles
Description: Human melanoma, established from the primary tumor of a 58-year-old woman with melanoma in 1977. (BRENDA Tissue and Enzyme Source Ontology, BTO_0001588)
Set type: cell line
Association: gene-cell line associations by differential expression of gene across cell lines
Measurement: gene expression by microarray

High expression (289):
SAAL1, PRR7, BIRC5, DNAJA4, SH3BP5, POLR3G, TBC1D16, TRUB2, IL24, NPPC, UCN2, MMP8, AMPH, SLC27A4, MRPL38, MRPL58, BTD, JMJD6, USP36, SRP68, ENTPD6, UBR4, SAP30BP, SLC67A1-AS, G3BP1,
UBALD2, SRA1, LINC00589, ATOX1, UNC45A, ANKRD54, TK1, ZNF689, MIMS1, ZFP57, H1-9P, XYLB, SAP25, NUP85, HERC2, MPLKIP, AFAP1L1, B3GAT1, TRPV2, TRAIP, MGC16025, SNRPB2, TMEM115, HMG20B, METTL23,
SRRD, JAGN1, PEX26, PRPSAP1, DDX56, RAD51C, PALM2AKAP2, RFT1, COG1, RPL38, FANCB, FASTKD4, NOL11, LGALS3BP, CRTAP, PTRH2, MUC7, MRPS7, PYGB, KIFC3, CECR7, CIT, TANGO2, TMX4, PCBP4,
SHROOM2, GPR31, ST3GAL4, GPR3, LINC02915, METTL6, RP9, NT5DC3, SLC16A6, OLIG2, NDUFA6, MAFF, SEPTIN9, ESS2, TOMM7, FAM24A, SEC22C, KIF17, UNK, VCF1, RNF14, GPM6A, HARS1, THOC5, C10orf90,
ITPR1, KLHL7, ZCCHC9, EXOC7, IGF2BP3, PLA2G6, ART3, HOXD4, CSRP2, NFATC2, CHL1-AS2, ACOT7, MID1, FMN1, CCNJL, AGK, CARD19, MARCHF10, ARL6, TMTC2, BCAS3, C17orf58, STEAP1B, INPP5F, TACO1,
COQ4, TPRA1, SNX10, PYY, SLC39A12, PLXNB3, KAT2B, COA1, MFSD12, NGFR, HACL1, USP53, RNF130, ROPN1L, ATRIP, LOC100506459, ST6GALNAC2, MTNAP1, SLC35A4, MON1A, PSMD12, UBAP1L, TGFBRAP1, SNCA, GOLGA7B,
PHF5A, OXNAD1, H1-4, DTWD2, GRB2, LSM11, GPR143, RASIP1, SEC14L2, DAG1, APOBEC3D, TIMP2, MRPL27, SYN3, RP9P, ZNF584, HIVEP3, DNAAF5, SNX24, PLOD1, UQCC5, ABCG5, CA5BP1, UBE2O, SAR1B,
CADM4, MCAM, TYRP1, NAT9, IDH3A, BAX, HLA-DOA, ONECUT1, PCDHGA11, HLA-DMA, SEL1L2, OR2M4, LINC00488, ALAS1, SNX8, HLA-DRB1, BZW2, HOXB2, EVC2, MEGF10, MYOZ2, IGSF3, OCA2, DYNC1I1, OSBPL10,
CYB5R2, S100A1, LINC00323, ARPIN, EXTL1, APC, CRELD2, UAP1L1, LTF, PTPN23, ZNF114, SPATS1, CA8, LOC152225, OR6A2, SMG8, SYNM, HTR7, DAAM2, MAD1L1, APOLD1, ABCB9, LOC100128176, NPBWR1, GPAT4,
SLC22A24, PIK3CB, KIRREL1, HLA-DRA, IL17RC, H3-3B, TFPT, ARSG, PHF7, KIAA1549L, HHAT, SOX10, THEM4, THUMPD3, SLC23A2, CHL1, MALSU1, FKBPL, PAX3, A1BG-AS1, EPHA3, SH3PXD2B, PMEL, RPUSD3, ICOS,
PES1, CHST6, TREML4, POC5, FDXR, B4GALT6, ERCC1, MFSD11, MOSPD2, QPCTL, CAPN3, TBX2, TIMP3, NUBP1, FRMD5, RNF145, PGS1, ABHD6, DLGAP4, R3HCC1, GDF15, ADH4, TMEM161B, P2RY4, BEST1,
DCPS, TEX264, MELTF, LIF, MAPK1, CANT1, AP1S2, RNLS, NF2, SDC3, URM1, MICA, ADCY1, DHX30

Low expression (132):
- C17orf75 (chromosome 17 open reading frame 75)
- BLOC1S1 (biogenesis of lysosomal organelles complex 1 subunit 1)
- NXF3 (nuclear RNA export factor 3)
- CCAR2 (cell cycle and apoptosis regulator 2)
- UGT2B4 (UDP glucuronosyltransferase family 2 member B4)
- DLG2 (discs large MAGUK scaffold protein 2)
- RPRD1A (regulation of nuclear pre-mRNA domain containing 1A)
- MMP27 (matrix metallopeptidase 27)
- MTRF1 (mitochondrial translation release factor 1)
- RNF186 (ring finger protein 186)
- ACAT2 (acetyl-CoA acetyltransferase 2)
- BTBD7 (BTB domain containing 7)
- XPR1 (xenotropic and polytropic retrovirus receptor 1)
- IVD (isovaleryl-CoA dehydrogenase)
- CUX2 (cut like homeobox 2)
- OIT3 (oncoprotein induced transcript 3)
- LOC100505784
- GOLGA5 (golgin A5)
- NRG3 (neuregulin 3)
- LOC442028 (uncharacterized LOC442028)
- ADGRE3 (adhesion G protein-coupled receptor E3)
- ATXN3 (ataxin 3)
- FAM135A (family with sequence similarity 135 member A)
- MARK3 (microtubule affinity regulating kinase 3)
- CCNO (cyclin O)
- YY1 (YY1 transcription factor)
- GJB6 (gap junction protein beta 6)
- DHCR7 (7-dehydrocholesterol reductase)
- BEST3 (bestrophin 3)
- CCNK (cyclin K)
- CNOT2 (CCR4-NOT transcription complex subunit 2)
- PDZD9 (PDZ domain containing 9)
- ZBTB22 (zinc finger and BTB domain containing 22)
- POGLUT2 (protein O-glucosyltransferase 2)
- LOC90246 (uncharacterized LOC90246)
- ZNF558 (zinc finger protein 558)
- RBPJL (recombination signal binding protein for immunoglobulin kappa J region like)
- INTS6 (integrator complex subunit 6)
- SCN1A (sodium voltage-gated channel alpha subunit 1)
- TULP1 (TUB like protein 1)
- ARGLU1-DT (ARGLU1 divergent transcript)
- RP1 (RP1 axonemal microtubule associated)
- SAGE1 (sarcoma antigen 1)
- CSTPP1 (centriolar satellite-associated tubulin polyglutamylase complex regulator 1)
- MAPK12 (mitogen-activated protein kinase 12)
- BIVM (basic, immunoglobulin-like variable motif containing)
- ZNF233 (zinc finger protein 233)
- GHRH (growth hormone releasing hormone)
- LOC286190
- GOLPH3L (golgi phosphoprotein 3 like)
- TMEM242 (transmembrane protein 242)
- LEMD3 (LEM domain containing 3)
- LINC00317 (long independently transcribed non-coding RNA 317)
- PCDH11Y (protocadherin 11 Y-linked)
- ABCA9 (ATP binding cassette subfamily A member 9)
- PRORSD1P (prolyl-tRNA synthetase associated domain containing 1, pseudogene)
- DRC9 (dynein regulatory complex subunit 9)
- LINC00543 (long independently transcribed non-coding RNA 543)
- GSKIP (GSK3B interacting protein)
- RRAD (RRAD, Ras related glycolysis inhibitor and calcium channel regulator)
- TMEM216 (transmembrane protein 216)
- ADAMTSL4 (ADAMTS like 4)
- POLR2A (RNA polymerase II subunit A)
- MGST2 (microsomal glutathione S-transferase 2)
- HPR (haptoglobin-related protein)
- ALKAL2 (ALK and LTK ligand 2)
- RERGL (RERG like)
- BAG5 (BAG cochaperone 5)
- ZNF90 (zinc finger protein 90)
- ABCA6 (ATP binding cassette subfamily A member 6)
- PHKA1-AS1 (PHKA1 antisense RNA 1)
- NR2E1 (nuclear receptor subfamily 2 group E member 1)
- NXPH1 (neurexophilin 1)
- TAC4 (tachykinin precursor 4)
- R3HDM1 (R3H domain containing 1)
- TDRD6 (tudor domain containing 6)
- GABRQ (gamma-aminobutyric acid type A receptor subunit theta)
- EMX2 (empty spiracles homeobox 2)
- H2AC8 (H2A clustered histone 8)
- PHGDH (phosphoglycerate dehydrogenase)
- MTA1 (metastasis associated 1)
- TOPORS (TOP1 binding arginine/serine rich protein, E3 ubiquitin ligase)
- FLJ31104
- OXGR1 (oxoglutarate receptor 1)
- UPP2 (uridine phosphorylase 2)
- SETD1B (SET domain containing 1B, histone lysine methyltransferase)
- RPL31 (ribosomal protein L31)
- TUBA4A (tubulin alpha 4a)
- RCOR1 (REST corepressor 1)
- RNF112 (ring finger protein 112)
- NCCRP1 (NCCRP1, F-box associated domain containing)
- PTCH2 (patched 2)
- ZNF302 (zinc finger protein 302)
- TNNI1 (troponin I1, slow skeletal type)
- PLPP6 (phospholipid phosphatase 6)
- CRCT1 (cysteine rich C-terminal 1)
- KCNJ15 (potassium inwardly rectifying channel subfamily J member 15)
- ODAD2 (outer dynein arm docking complex subunit 2)
- ISX (intestine specific homeobox)
- ZDHHC2 (zDHHC palmitoyltransferase 2)
- RNF215 (ring finger protein 215)
- ZNF776 (zinc finger protein 776)
- TM7SF2 (transmembrane 7 superfamily member 2)
- ZNF420 (zinc finger protein 420)
- GSE1 (Gse1 coiled-coil protein)
- ZNF599 (zinc finger protein 599)
- H1-5 (H1.5 linker histone, cluster member)
- LYLDT1 (lysosomal-lipid droplet tether 1)
- BAZ2B (bromodomain adjacent to zinc finger domain 2B)
- CFAP52 (cilia and flagella associated protein 52)
- ST7L (suppression of tumorigenicity 7 like)
- H2BC17 (H2B clustered histone 17)
- AGTR2 (angiotensin II receptor type 2)
- TRERF1 (transcriptional regulating factor 1)
- PTPRE (protein tyrosine phosphatase receptor type E)
- GRIN2A (glutamate ionotropic receptor NMDA type subunit 2A)
- SETD3 (SET domain containing 3, actin N3(tau)-histidine methyltransferase)
- A4GALT (alpha 1,4-galactosyltransferase (P1PK blood group))
- TRIL (TLR4 interactor with leucine rich repeats)
- CNOT7 (CCR4-NOT transcription complex subunit 7)
- ZFP36 (ZFP36 zinc finger CCCH-type)
- KRT20 (keratin 20)
- FAM43B (family with sequence similarity 43 member B)
- LOC100128751
- C8orf34 (chromosome 8 open reading frame 34)
- KBTBD7 (kelch repeat and BTB domain containing 7)
- KLHDC7A (kelch domain containing 7A)
- ZNF649 (zinc finger protein 649)
- H2BC10 (H2B clustered histone 10)
- KCNE4 (potassium voltage-gated channel subfamily E regulatory subunit 4)
- ZNF37A (zinc finger protein 37A)
- MORC2 (MORC family CW-type zinc finger 2)
